protein insertion into mitochondrial inner membrane (GO:0045039)
Homo sapiens, miEAA, GO Annotations indirect mature

microRNAs (379):
hsa-miR-6776-5p, hsa-miR-6736-5p, hsa-miR-362-3p, hsa-miR-4701-3p, hsa-miR-578, hsa-miR-1304-3p, hsa-miR-129-5p, hsa-miR-3675-5p, hsa-miR-4437, hsa-miR-185-3p, hsa-miR-8082, hsa-miR-7843-5p, hsa-miR-6499-3p, hsa-miR-7850-5p, hsa-miR-6784-3p, hsa-miR-181a-2-3p, hsa-miR-4722-3p, hsa-miR-6088, hsa-miR-5587-5p, hsa-miR-4801, hsa-miR-6791-3p, hsa-miR-519d-5p, hsa-miR-6840-3p, hsa-miR-759, hsa-miR-3185,
hsa-miR-622, hsa-miR-4768-5p, hsa-miR-1245b-3p, hsa-miR-520h, hsa-miR-6849-3p, hsa-miR-378a-5p, hsa-miR-6783-3p, hsa-miR-3942-3p, hsa-miR-6742-3p, hsa-miR-4465, hsa-miR-4783-3p, hsa-miR-6720-3p, hsa-miR-7109-3p, hsa-miR-4656, hsa-miR-6720-5p, hsa-miR-27b-3p, hsa-miR-125b-5p, hsa-miR-5698, hsa-miR-4430, hsa-miR-5571-5p, hsa-miR-195-5p, hsa-miR-372-3p, hsa-miR-6727-3p, hsa-miR-3622a-3p, hsa-miR-3680-5p,
hsa-miR-183-5p, hsa-miR-3664-5p, hsa-miR-3663-5p, hsa-miR-193a-5p, hsa-miR-668-3p, hsa-miR-892b, hsa-miR-6515-5p, hsa-miR-655-3p, hsa-miR-7107-5p, hsa-miR-6509-3p, hsa-miR-1290, hsa-miR-30a-5p, hsa-miR-558, hsa-miR-4772-3p, hsa-miR-4522, hsa-let-7b-5p, hsa-miR-4668-3p, hsa-miR-4476, hsa-miR-5589-5p, hsa-miR-4793-3p, hsa-miR-3620-5p, hsa-miR-6511a-3p, hsa-miR-378g, hsa-miR-6736-3p, hsa-miR-6809-3p,
hsa-miR-1228-3p, hsa-miR-6127, hsa-miR-190a-3p, hsa-miR-6888-3p, hsa-miR-6511b-3p, hsa-miR-5693, hsa-miR-5695, hsa-miR-4632-5p, hsa-miR-6516-5p, hsa-miR-3652, hsa-miR-302b-3p, hsa-miR-6129, hsa-miR-6735-5p, hsa-miR-6501-5p, hsa-miR-1827, hsa-miR-3666, hsa-miR-8055, hsa-miR-4301, hsa-miR-216b-5p, hsa-miR-6873-3p, hsa-miR-3915, hsa-miR-7151-5p, hsa-miR-4716-5p, hsa-miR-374c-5p, hsa-miR-6829-3p,
hsa-miR-3154, hsa-miR-1193, hsa-miR-4763-5p, hsa-miR-3127-3p, hsa-miR-143-5p, hsa-miR-301b-3p, hsa-miR-27a-3p, hsa-miR-3155a, hsa-miR-6821-3p, hsa-miR-4455, hsa-miR-548s, hsa-miR-6511a-5p, hsa-miR-4284, hsa-miR-7704, hsa-miR-4639-3p, hsa-miR-526b-5p, hsa-miR-588, hsa-miR-3934-5p, hsa-miR-615-5p, hsa-miR-6822-3p, hsa-miR-218-5p, hsa-miR-4794, hsa-miR-4327, hsa-miR-7110-3p, hsa-miR-4675,
hsa-miR-7-5p, hsa-miR-3194-3p, hsa-miR-6083, hsa-miR-515-5p, hsa-miR-302a-3p, hsa-miR-4642, hsa-miR-466, hsa-miR-376c-3p, hsa-miR-378a-3p, hsa-miR-148b-3p, hsa-miR-6729-5p, hsa-miR-4672, hsa-miR-4756-3p, hsa-miR-1306-5p, hsa-miR-6131, hsa-miR-8077, hsa-miR-3064-5p, hsa-miR-100-3p, hsa-miR-6770-5p, hsa-miR-4534, hsa-miR-6833-3p, hsa-miR-4524b-3p, hsa-miR-1281, hsa-miR-4443, hsa-miR-4659a-5p,
hsa-miR-1307-3p, hsa-miR-6834-5p, hsa-miR-508-5p, hsa-miR-495-3p, hsa-miR-6800-3p, hsa-miR-6506-5p, hsa-miR-6510-3p, hsa-miR-5089-5p, hsa-miR-15a-5p, hsa-miR-1296-5p, hsa-miR-4776-3p, hsa-miR-1224-3p, hsa-miR-5186, hsa-miR-766-3p, hsa-miR-520e-3p, hsa-miR-3120-5p, hsa-miR-122-5p, hsa-miR-1226-5p, hsa-miR-764, hsa-miR-1976, hsa-miR-6815-3p, hsa-miR-3187-3p, hsa-miR-4506, hsa-miR-4486, hsa-miR-3665,
hsa-miR-1260a, hsa-miR-4775, hsa-miR-3941, hsa-miR-6741-3p, hsa-miR-6130, hsa-miR-520a-3p, hsa-miR-186-3p, hsa-miR-4695-3p, hsa-miR-6787-3p, hsa-miR-590-3p, hsa-miR-124-3p, hsa-miR-6848-3p, hsa-miR-4498, hsa-miR-6843-3p, hsa-miR-26a-5p, hsa-miR-4731-5p, hsa-miR-4643, hsa-miR-936, hsa-miR-4309, hsa-miR-4492, hsa-miR-4638-5p, hsa-miR-454-3p, hsa-miR-6832-3p, hsa-miR-877-3p, hsa-miR-5193,
hsa-miR-26b-5p, hsa-miR-373-3p, hsa-miR-7977, hsa-miR-4635, hsa-miR-375-3p, hsa-miR-6832-5p, hsa-miR-4789-5p, hsa-miR-520g-3p, hsa-miR-4489, hsa-miR-4789-3p, hsa-miR-619-5p, hsa-miR-2392, hsa-miR-6749-3p, hsa-miR-483-5p, hsa-miR-4294, hsa-miR-302d-3p, hsa-miR-504-3p, hsa-miR-4295, hsa-miR-5001-5p, hsa-miR-1262, hsa-miR-6852-5p, hsa-miR-302c-3p, hsa-miR-4676-5p, hsa-miR-4436b-3p, hsa-miR-4715-3p,
hsa-miR-6828-5p, hsa-miR-150-5p, hsa-miR-1587, hsa-miR-605-3p, hsa-miR-216a-3p, hsa-miR-609, hsa-miR-512-3p, hsa-miR-6890-3p, hsa-miR-516b-3p, hsa-miR-548e-5p, hsa-miR-26a-1-3p, hsa-miR-1227-3p, hsa-miR-6743-3p, hsa-miR-4252, hsa-miR-664a-5p, hsa-miR-665, hsa-miR-519e-5p, hsa-miR-383-3p, hsa-miR-4662a-5p, hsa-miR-520c-3p, hsa-miR-4307, hsa-miR-26a-2-3p, hsa-miR-4723-3p, hsa-miR-4267, hsa-miR-130a-3p,
hsa-miR-1260b, hsa-miR-125a-3p, hsa-miR-3157-5p, hsa-miR-130b-3p, hsa-miR-16-5p, hsa-miR-6875-5p, hsa-miR-6747-3p, hsa-miR-6801-5p, hsa-miR-4680-5p, hsa-miR-6879-5p, hsa-miR-6876-5p, hsa-miR-4708-5p, hsa-miR-3681-3p, hsa-miR-6845-3p, hsa-miR-15b-5p, hsa-miR-4731-3p, hsa-miR-5590-5p, hsa-miR-3160-3p, hsa-miR-4781-3p, hsa-miR-302e, hsa-miR-6756-3p, hsa-miR-3135b, hsa-miR-377-3p, hsa-miR-4741, hsa-miR-603,
hsa-miR-630, hsa-miR-4510, hsa-miR-7703, hsa-miR-653-3p, hsa-miR-4649-5p, hsa-miR-4659b-5p, hsa-miR-6836-3p, hsa-miR-516a-3p, hsa-miR-7159-5p, hsa-miR-532-3p, hsa-miR-4487, hsa-miR-2681-5p, hsa-miR-3198, hsa-miR-650, hsa-miR-575, hsa-miR-484, hsa-miR-98-5p, hsa-miR-3126-5p, hsa-miR-4423-5p, hsa-miR-760, hsa-miR-6862-3p, hsa-miR-873-3p, hsa-miR-1297, hsa-miR-6858-3p, hsa-miR-6794-3p,
hsa-miR-627-3p, hsa-miR-128-3p, hsa-miR-1910-3p, hsa-miR-6728-3p, hsa-miR-762, hsa-miR-6790-3p, hsa-miR-6734-5p, hsa-miR-6512-3p, hsa-miR-5580-5p, hsa-miR-889-3p, hsa-miR-149-5p, hsa-miR-3928-3p, hsa-miR-6133, hsa-miR-1229-3p, hsa-miR-3925-5p, hsa-miR-6890-5p, hsa-miR-744-3p, hsa-miR-301a-3p, hsa-miR-6769b-3p, hsa-miR-5011-5p, hsa-miR-570-3p, hsa-miR-6513-3p, hsa-miR-1295b-3p, hsa-miR-3622b-3p, hsa-miR-1236-3p,
hsa-miR-629-3p, hsa-miR-4770, hsa-miR-4674, hsa-miR-3691-3p, hsa-miR-661, hsa-miR-569, hsa-miR-431-5p, hsa-miR-3149, hsa-miR-4264, hsa-miR-1247-3p, hsa-miR-1289, hsa-miR-155-5p, hsa-miR-143-3p, hsa-miR-1277-5p, hsa-miR-329-3p, hsa-miR-106a-3p, hsa-miR-3612, hsa-miR-6772-5p, hsa-miR-342-3p, hsa-miR-3155b, hsa-miR-6796-3p, hsa-miR-939-3p, hsa-miR-8057, hsa-miR-520d-3p, hsa-miR-3682-3p,
hsa-miR-4735-5p, hsa-miR-3123, hsa-miR-5688, hsa-miR-4283, hsa-miR-3183, hsa-miR-520b-3p, hsa-miR-6829-5p, hsa-miR-4435, hsa-miR-455-3p, hsa-miR-3065-5p, hsa-miR-5007-5p, hsa-miR-5586-3p, hsa-miR-8485, hsa-miR-1343-3p, hsa-miR-4667-3p, hsa-miR-4695-5p, hsa-miR-7162-5p, hsa-miR-582-5p, hsa-miR-4537, hsa-miR-203b-3p, hsa-miR-4701-5p, hsa-miR-3156-3p, hsa-miR-4279, hsa-miR-2276-3p, hsa-miR-640,
hsa-miR-1234-3p, hsa-miR-8062, hsa-miR-6504-5p, hsa-miR-6778-3p
